Disease: fibroma
Species: Homo sapiens
Database: Rat Genome Database disease ontology annotations
Description: A connective tissue benign neoplasm composed of fibrous or connective tissues that derives from mesenchymal tissue.
Identifier: DOID:0050871
Synonyms: fibromas; fibromatoses; fibromatosis; Fibromyxoma; fibromyxomas; myxofibroma
Parent terms: is a connective tissue benign neoplasm; is a Fibrous Tissue Neoplasms
Child terms with annotated genes: uterine fibroid (18); ossifying fibroma (2); Hyperparathyroidism 2 (1); Solitary Fibrous Tumors (2); Aggressive Fibromatosis (5); Abdominal Fibromatosis (1); Multiple Polyps and Recurrent Inflammatory Fibroid, Gastrointestinal (1)
Evidence codes: EXP inferred from experiment; IAGP association of genotype and phenotype; ISO sequence orthology

Genes annotated directly (5):
- ANTXR2 (ANTXR cell adhesion molecule 2): EXP from CTD PMID:12973667 | susceptibility, IAGP PMID:14508707
- BRF1 (BRF1 general transcription factor IIIB subunit): ISO PMID:18456653
- EHMT1 (euchromatic histone lysine methyltransferase 1): IAGP from ClinVar PMID:25741868
- GNAS (GNAS complex locus): IAGP from ClinVar PMID:11784876
- GRM1 (glutamate metabotropic receptor 1): EXP from CTD PMID:24658000

Further genes annotated to more specific terms (28):
- FH (fumarate hydratase)
- DAPK1 (death associated protein kinase 1)
- NUAK1 (NUAK family kinase 1)
- MEN1 (menin 1)
- ADA (adenosine deaminase)
- APC (APC regulator of Wnt signaling pathway)
- CDC73 (cell division cycle 73)
- NTM (neurotrimin)
- BCL2L1 (BCL2 like 1)
- GSTM5 (glutathione S-transferase mu 5)
- TNRC6B (trinucleotide repeat containing adaptor 6B)
- IRS1 (insulin receptor substrate 1)
- CCN2 (cellular communication network factor 2)
- HMGA2 (high mobility group AT-hook 2)
- PDGFRA (platelet derived growth factor receptor alpha)
- MED12 (mediator complex subunit 12)
- TSC2 (TSC complex subunit 2)
- TNF (tumor necrosis factor)
- BET1L (Bet1 golgi vesicular membrane trafficking protein like)
- COL4A1 (collagen type IV alpha 1 chain)
- STAT6 (signal transducer and activator of transcription 6)
- KRAS (KRas proto-oncogene, GTPase)
- CTNNB1 (catenin beta 1)
- COL6A3 (collagen type VI alpha 3 chain)
- SERPINE1 (serpin family E member 1)
- CHEK2 (checkpoint kinase 2)
- NAB2 (NGFI-A binding protein 2)
- COL4A2 (collagen type IV alpha 2 chain)
